SARS-COV-2-S6-1-UP FORMOTEROL
Homo sapiens, Enrichr library Enrichr Users Contributed Lists 2020

Set type: gene lists contributed by users
Resource: https://maayanlab.cloud/Enrichr

Up-regulated or higher (44):
PIM1 PDE10A TGFBI FOS BHLHE40 MX1 MAP3K8 NR4A2 GEM ATF3 NDRG1 DUSP1 KLF4 TM4SF1 ADARB1 CXCL2 IL11 ISG20 GDF15 CHSY1 NFKBIZ BCL6 NUAK2 ANXA10 CCL7
REL NR4A3 KLF9 SRGN IL6 CXCL1 PTP4A1 SLC16A3 NHS TFPI2 CCL2 MAFF NR4A1 ARRDC3 SGK1 PMAIP1 MX2 CXCL3 PIM3
